TG(20:1(11Z)/24:1(15Z)/20:1(11Z))
Homo sapiens, Harmonizome dataset HMDB Metabolites of Enzymes

Link: http://www.hmdb.ca/metabolites/HMDB50566
Set type: metabolite
Association: protein-metabolite associations by manual literature curation
Measurement: association by literature curation

Genes (34):
- APOA4 (apolipoprotein A4)
- PNPLA4 (patatin like domain 4, phospholipase and triacylglycerol lipase)
- LIPC (lipase C, hepatic type)
- CPT1A (carnitine palmitoyltransferase 1A)
- DGAT2 (diacylglycerol O-acyltransferase 2)
- PNLIPRP2 (pancreatic lipase related protein 2 (gene/pseudogene))
- LPL (lipoprotein lipase)
- MOGAT1 (monoacylglycerol O-acyltransferase 1)
- CES1 (carboxylesterase 1)
- MGLL (monoglyceride lipase)
- APOB (apolipoprotein B)
- LIPE (lipase E, hormone sensitive type)
- CD36 (CD36 molecule (CD36 blood group))
- PNLIPRP1 (pancreatic lipase related protein 1)
- LIPF (lipase F, gastric type)
- LIPG (lipase G, endothelial type)
- MTTP (microsomal triglyceride transfer protein)
- PNLIP (pancreatic lipase)
- APOA1 (apolipoprotein A1)
- CEL (carboxyl ester lipase)
- MOGAT3 (monoacylglycerol O-acyltransferase 3)
- APOC3 (apolipoprotein C3)
- MOGAT2 (monoacylglycerol O-acyltransferase 2)
- PNPLA3 (patatin like domain 3, 1-acylglycerol-3-phosphate O-acyltransferase)
- APOA5 (apolipoprotein A5)
- PLB1 (phospholipase B1)
- LIPA (lipase A, lysosomal acid type)
- DGAT1 (diacylglycerol O-acyltransferase 1)
- APOE (apolipoprotein E)
- CPT1B (carnitine palmitoyltransferase 1B)
- SLC27A1 (solute carrier family 27 member 1)
- CPT2 (carnitine palmitoyltransferase 2)
- P4HB (prolyl 4-hydroxylase subunit beta)
- CETP (cholesteryl ester transfer protein)
